Disease: hyperostosis
Species: Rattus norvegicus
Database: Rat Genome Database disease ontology annotations
Description: A bone remodeling disease that results in an abnormal growth of located in bone.
Identifier: DOID:205
Synonyms: Bone Hypertrophies; Bone Hypertrophy; Hyperostoses; hypertrophy of bone
Parent terms: is a bone remodeling disease
Child terms with annotated genes: sclerosteosis (2); SOST-related sclerosing bone dysplasia (3); Worth syndrome (1); exostosis (13); Caffey disease (4); Paget disease of bone (18); diffuse idiopathic skeletal hyperostosis (1); Hyperostosis Cranialis Interna (1); Calvarial Hyperostosis (1); Schwartz-Lelek Syndrome (1)
Evidence codes: ISO sequence orthology

Genes annotated directly (2):
- Col2a1 (collagen type II alpha 1 chain): ISO from ClinVar PMID:25741868
- Pth (parathyroid hormone): ISO from CTD PMID:25289773

Further genes annotated to more specific terms (44):
- Pth1r (parathyroid hormone 1 receptor)
- Rin3 (Ras and Rab interactor 3)
- Dcstamp (dendrocyte expressed seven transmembrane protein)
- Pfn1 (profilin 1)
- Dlgap1 (DLG associated protein 1)
- Plcb4 (phospholipase C, beta 4)
- Pml (PML nuclear body scaffold)
- Il6st (interleukin 6 cytokine family signal transducer)
- Ptpn11 (protein tyrosine phosphatase, non-receptor type 11)
- Zfp687 (zinc finger protein 687)
- Inpp5d (inositol polyphosphate-5-phosphatase D)
- Anxa11 (annexin A11)
- Gli2 (GLI family zinc finger 2)
- Cox4i2 (cytochrome c oxidase subunit 4i2)
- Ext2 (exostosin glycosyltransferase 2)
- Slc39a14 (solute carrier family 39 member 14)
- Sqstm1 (sequestosome 1)
- A4galt (alpha 1,4-galactosyltransferase)
- Tbce (tubulin folding cofactor E)
- Lrp5 (LDL receptor related protein 5)
- Fam111a (FAM111 trypsin like peptidase A)
- Cep290 (centrosomal protein 290)
- Col1a1 (collagen type I alpha 1 chain)
- Lifr (LIF receptor subunit alpha)
- Hnrnpa2b1 (heterogeneous nuclear ribonucleoprotein A2/B1)
- Nup205 (nucleoporin 205)
- Vcp (valosin-containing protein)
- Slc29a1 (solute carrier family 29 member 1)
- Egf (epidermal growth factor)
- Csf1 (colony stimulating factor 1)
- Sost (sclerostin)
- Pde4d (phosphodiesterase 4D)
- Igf1 (insulin-like growth factor 1)
- Tnfrsf11b (TNF receptor superfamily member 11B)
- Lrp4 (LDL receptor related protein 4)
- Tnfrsf11a (TNF receptor superfamily member 11A)
- Gja1 (gap junction protein, alpha 1)
- Gh1 (growth hormone 1)
- Ext1 (exostosin glycosyltransferase 1)
- Optn (optineurin)
- Hnrnpa1 (heterogeneous nuclear ribonucleoprotein A1)
- Tnf (tumor necrosis factor)
- Hspg2 (heparan sulfate proteoglycan 2)
- Pigv (phosphatidylinositol glycan anchor biosynthesis, class V)
